Organism: Caenorhabditis elegans
Source: Gene Ontology annotations
Aspect: cellular component
Evidence codes: IBA biological aspect of ancestor

Genes annotated directly (1):
- smc-3 (Structural maintenance of chromosomes protein 3): part of, IBA

GO term: mitotic cohesin complex
A cohesin complex that mediates sister chromatid cohesion during mitosis; has a subunit composition distinct from that of the meiotic cohesin complex.
Identifier: GO:0030892
Parent terms: is a cohesin complex
